Organism: Homo sapiens
Source: MSigDB 2026.2.Hs, GO biological process

Members (11):
KCNK2, MIR1-1, MIR199A1, MIR199B, MIR200B, MIR873, NOG, RBP4, TBX5, TP73, VGLL4

Set: GOBP_NEGATIVE_REGULATION_OF_CARDIAC_MUSCLE_CELL_PROLIFERATION
negative regulation of cardiac muscle cell proliferation
Exact source: GO:0060044
